microRNA set: COPI-coated vesicle membrane (GO:0030663)
Species: Mus musculus
Database: miEAA, GO Annotations indirect mature

microRNAs (3):
mmu-miR-17-5p, mmu-miR-26a-5p, mmu-miR-362-5p
